Organism: Homo sapiens
Source: miEAA, GO Annotations indirect mature

microRNAs (251):
hsa-miR-5691, hsa-miR-3689c, hsa-miR-6511b-5p, hsa-miR-3152-3p, hsa-miR-4446-3p, hsa-miR-548d-3p, hsa-miR-9500, hsa-miR-575, hsa-miR-219b-3p, hsa-miR-548ac, hsa-miR-4436b-5p, hsa-miR-6891-3p, hsa-miR-652-3p, hsa-miR-1285-3p, hsa-miR-30c-2-3p, hsa-miR-1912-3p, hsa-miR-4478, hsa-miR-497-3p, hsa-miR-3200-3p, hsa-miR-1263, hsa-miR-8080, hsa-miR-6788-5p, hsa-miR-103b, hsa-miR-208a-5p, hsa-miR-6748-5p,
hsa-miR-3945, hsa-miR-27b-3p, hsa-miR-1293, hsa-miR-24-3p, hsa-miR-548am-3p, hsa-miR-296-3p, hsa-miR-4662a-5p, hsa-miR-92a-2-5p, hsa-miR-4722-3p, hsa-miR-576-5p, hsa-miR-6858-3p, hsa-miR-4263, hsa-miR-2392, hsa-miR-6792-3p, hsa-miR-512-3p, hsa-miR-6805-3p, hsa-miR-302a-3p, hsa-miR-1324, hsa-miR-30e-5p, hsa-miR-670-3p, hsa-miR-6083, hsa-miR-6133, hsa-miR-520d-3p, hsa-miR-6127, hsa-miR-373-3p,
hsa-miR-30c-5p, hsa-miR-3689a-3p, hsa-miR-6134, hsa-miR-6834-5p, hsa-miR-6783-3p, hsa-miR-5193, hsa-miR-4747-5p, hsa-miR-3122, hsa-miR-6734-5p, hsa-miR-5579-3p, hsa-miR-30d-5p, hsa-miR-767-3p, hsa-miR-4443, hsa-miR-5196-3p, hsa-miR-383-3p, hsa-miR-6780a-5p, hsa-miR-8485, hsa-miR-147a, hsa-miR-6769a-5p, hsa-miR-6785-5p, hsa-miR-939-3p, hsa-miR-5189-5p, hsa-miR-4747-3p, hsa-miR-5008-5p, hsa-miR-6728-3p,
hsa-miR-548h-3p, hsa-miR-6715a-3p, hsa-miR-762, hsa-miR-30c-1-3p, hsa-miR-302b-3p, hsa-miR-6875-3p, hsa-miR-6513-5p, hsa-miR-4633-5p, hsa-miR-5001-5p, hsa-miR-548aj-3p, hsa-miR-6860, hsa-miR-650, hsa-miR-30b-5p, hsa-miR-548an, hsa-miR-6749-3p, hsa-miR-3612, hsa-miR-654-5p, hsa-miR-186-3p, hsa-miR-6862-5p, hsa-miR-7977, hsa-miR-520e-3p, hsa-miR-7162-3p, hsa-miR-603, hsa-miR-4753-3p, hsa-miR-20b-5p,
hsa-miR-3165, hsa-miR-23a-5p, hsa-miR-548z, hsa-miR-6811-5p, hsa-miR-6753-5p, hsa-miR-5047, hsa-miR-4728-5p, hsa-miR-150-5p, hsa-miR-3202, hsa-miR-4284, hsa-miR-1304-5p, hsa-miR-3194-5p, hsa-miR-3911, hsa-miR-1226-5p, hsa-miR-26b-5p, hsa-miR-155-5p, hsa-miR-526b-3p, hsa-miR-6747-3p, hsa-miR-122-3p, hsa-miR-6132, hsa-miR-4676-5p, hsa-miR-106a-5p, hsa-miR-372-3p, hsa-miR-520b-3p, hsa-miR-519d-3p,
hsa-miR-665, hsa-miR-302c-3p, hsa-miR-548bb-3p, hsa-miR-6072, hsa-miR-17-5p, hsa-miR-6130, hsa-miR-548j-3p, hsa-miR-3692-3p, hsa-miR-20a-5p, hsa-miR-6852-5p, hsa-miR-6832-5p, hsa-miR-4659a-3p, hsa-miR-4477a, hsa-miR-1909-3p, hsa-miR-6745, hsa-miR-4312, hsa-miR-1538, hsa-miR-5089-5p, hsa-miR-1245b-3p, hsa-miR-30b-3p, hsa-miR-4492, hsa-miR-4483, hsa-miR-7156-3p, hsa-miR-196a-5p, hsa-miR-642b-3p,
hsa-miR-1295b-5p, hsa-miR-150-3p, hsa-miR-574-5p, hsa-miR-3187-5p, hsa-miR-6799-5p, hsa-miR-4691-5p, hsa-miR-6769b-5p, hsa-miR-106b-5p, hsa-miR-23b-5p, hsa-miR-1343-3p, hsa-miR-4505, hsa-miR-425-5p, hsa-miR-6813-3p, hsa-miR-216b-3p, hsa-miR-6722-3p, hsa-miR-374c-3p, hsa-miR-1976, hsa-miR-3912-5p, hsa-miR-6828-3p, hsa-miR-4498, hsa-miR-27a-3p, hsa-miR-6766-5p, hsa-miR-532-5p, hsa-miR-6742-3p, hsa-miR-1273h-5p,
hsa-miR-21-5p, hsa-miR-30a-5p, hsa-miR-1247-3p, hsa-miR-5196-5p, hsa-miR-6756-5p, hsa-miR-5582-3p, hsa-miR-660-3p, hsa-miR-6823-5p, hsa-miR-644a, hsa-miR-6509-3p, hsa-miR-887-5p, hsa-miR-6506-5p, hsa-miR-6836-5p, hsa-miR-520a-3p, hsa-miR-548ae-3p, hsa-miR-302d-3p, hsa-miR-6867-5p, hsa-miR-4510, hsa-miR-5589-5p, hsa-miR-450a-1-3p, hsa-miR-7106-5p, hsa-miR-6884-5p, hsa-miR-520c-3p, hsa-miR-6729-3p, hsa-miR-548ah-3p,
hsa-miR-4661-5p, hsa-miR-612, hsa-miR-584-3p, hsa-miR-4745-3p, hsa-miR-548x-3p, hsa-miR-1306-5p, hsa-miR-1301-3p, hsa-miR-619-5p, hsa-miR-6741-5p, hsa-miR-3194-3p, hsa-miR-4733-3p, hsa-miR-6779-5p, hsa-miR-6727-3p, hsa-miR-661, hsa-miR-212-5p, hsa-miR-3126-5p, hsa-miR-4659b-3p, hsa-miR-208b-5p, hsa-miR-6778-3p, hsa-miR-149-3p, hsa-miR-5787, hsa-miR-302f, hsa-miR-541-3p, hsa-miR-3913-5p, hsa-miR-642a-3p,
hsa-miR-6129, hsa-miR-3116, hsa-miR-3929, hsa-miR-3622b-5p, hsa-miR-6515-5p, hsa-miR-548aq-3p, hsa-miR-485-5p, hsa-miR-4731-5p, hsa-miR-124-3p, hsa-miR-302e, hsa-miR-4533, hsa-miR-4253, hsa-miR-3689b-3p, hsa-miR-93-5p, hsa-miR-6883-5p, hsa-miR-5582-5p, hsa-miR-186-5p, hsa-miR-6878-3p, hsa-miR-363-5p, hsa-miR-335-5p, hsa-miR-7160-5p, hsa-miR-7854-3p, hsa-miR-558, hsa-miR-6875-5p, hsa-miR-4279,
hsa-miR-4691-3p

microRNA set: myosin II binding (GO:0045159)
